Organism: Homo sapiens
Source: miEAA, miRPathDB GO Molecular function mature

microRNAs (6):
- hsa-let-7f-2-3p
- hsa-miR-1185-1-3p
- hsa-miR-1185-2-3p
- hsa-miR-4639-5p
- hsa-miR-4641
- hsa-miR-6797-3p

microRNA set: chloride channel regulator activity
